Adipose-L2-hcDC1
Homo sapiens, Enrichr library Azimuth 2023

Set type: marker genes of a cell type
Resource: https://azimuth.hubmapconsortium.org/

Genes (9):
AC016205.1, AC099560.1, CADM1, CCSER1, CLNK, CPVL, HDAC9, HLA-DPB1, WDFY4
